Phenotype: forebrain ventricle
Species: Danio rerio
Database: ZFIN single-gene phenotypes, by affected structure or process
Identifier: ZFA:0001259
Synonyms: forebrain vesicle; prosencephalic ventricle
Parent terms: is a anatomical entity; is a multi-tissue structure; part of forebrain; part of ventricular system
Aspect: zebrafish anatomy

Genes whose perturbation gives this phenotype (27):
- lamc1 (laminin subunit gamma 1): (decreased size) lamc1<m86/m86> ZDB-PUB-081217-2
- gabarapa (GABA type A receptor-associated protein a): (dilated) WT + MO1-gabarapa ZDB-PUB-100202-14; (dilated) WT + MO2-gabarapa ZDB-PUB-100202-14
- mixl1 (Mix paired-like homeobox): (collapsed) mixl1<s9/s9> ZDB-PUB-000616-3
- med12 (mediator complex subunit 12): (decreased size) med12<ta76b/ta76b> ZDB-PUB-081217-2
- cep290 (centrosomal protein 290): (decreased size) cep290<sa1383/sa1383> ZDB-PUB-220614-4
- ccdc88c (coiled-coil and HOOK domain protein 88C): (decreased size) ccdc88c<bu8/bu8> ZDB-PUB-200422-183; (decreased size) ccdc88c<bu9/bu9> ZDB-PUB-200422-183
- esa: (decreased size) esa<m725/m725> ZDB-PUB-081217-2
- disc1 (DISC1 scaffold protein): (decreased size) WT + MO5-disc1 ZDB-PUB-110901-1; (decreased size) disc1<fh291/fh291> (AB) ZDB-PUB-110901-1
- fmr1 (fragile X messenger ribonucleoprotein 1): (morphology) WT + MO1-fmr1 + MO2-fmr1 ZDB-PUB-061031-11
- sox19b (SRY-box transcription factor 19b): (distended) WT + MO6-sox19b ZDB-PUB-191218-2; (distended) WT + MO7-sox19b ZDB-PUB-191218-2
- birc6-as2 (birc6 antisense RNA 2): (decreased size) WT + MO3-birc6-as2 ZDB-PUB-120109-1; (decreased size) WT + MO1-birc6-as2 + MO2-birc6-as2 ZDB-PUB-120109-1
- hdac1 (histone deacetylase 1): (morphology) AB + MO1-hdac1 ZDB-PUB-160728-14; (increased size) AB + MO1-hdac1 ZDB-PUB-160728-14
- kif11 (kinesin family member 11): (has extra parts of type astrocyte) kif11<hi3112aTg/hi3112aTg> (AB/TU) ZDB-PUB-100910-14
- ful: (decreased size) ful<m133/m133> ZDB-PUB-081217-2
- vangl2 (VANGL planar cell polarity protein 2): (increased amount) vangl2<hsc170Tg/hsc170Tg>; hsc105bTg/+; hsc185Tg/+ (TU) ZDB-PUB-220925-2
- gnl2 (G protein nucleolar 2): (increased volume) gnl2<bw41c/bw41c> ZDB-PUB-131218-11
- adamts18 (ADAM metallopeptidase with thrombospondin type 1 motif, 18): (increased size) AB + MO1-adamts18 ZDB-PUB-191114-1
- gnl3 (G protein nucleolar 3): (increased volume) gnl3<hu3259/hu3259> ZDB-PUB-131218-11
- ap1m3 (adaptor related protein complex 1 subunit mu 3): (morphology) AB + MO1-ap1m3 ZDB-PUB-131115-9
- med14 (mediator complex subunit 14): (decreased size) med14<m673/m673> ZDB-PUB-081217-2
- lamb1a (laminin subunit beta 1a): (decreased size) lamb1a<hi1113bTg/hi1113bTg> ZDB-PUB-081217-2
- lnf: (decreased size) lnf<m551/m551> ZDB-PUB-081217-2
- plxna1a (plexin A1a): (dilated) sb2Tg + MO2-plxna1a ZDB-PUB-210601-8
- atp1a1a.1 (ATPase Na+/K+ transporting subunit alpha 1a, tandem duplicate 1): (decreased size) atp1a1a.1<to273a/to273a> ZDB-PUB-081217-2
- vars1 (valyl-tRNA synthetase 1): (morphology) vars1<lv101/lv101> ZDB-PUB-190214-3
- sfpq (splicing factor proline/glutamine-rich): (decreased size) WT + MO1-sfpq ZDB-PUB-070330-42; (decreased size) sfpq<tr241/tr241> ZDB-PUB-070330-42
- ca8 (carbonic anhydrase 8 (inactive)): (decreased width) AB/TU + CRISPR5-ca8 + CRISPR6-ca8 + CRISPR7-ca8 + CRISPR8-ca8 ZDB-PUB-240407-3
